Organism: Bos taurus
Source: Gene Ontology annotations
Aspect: molecular function
Evidence codes: IEA electronic annotation

Genes annotated directly (1):
- JMJD7 (jumonji domain containing 7): enables, IEA

GO term: peptidyl-lysine 3-dioxygenase activity
Catalysis of the reaction: protein L-lysine + 2-oxoglutarate + O2 = protein 3-hydroxy-L-lysine + succinate + CO2.
Identifier: GO:0106155
Parent terms: is a 2-oxoglutarate-dependent dioxygenase activity; is a catalytic activity, acting on a protein
